PMC4002434-pone.0095875.s014.xls-cmpExprsBP NOR 24-Up
Homo sapiens, Enrichr library Rummagene signatures

Study: PMC4002434
Set type: gene sets mined from supplementary tables of open-access papers
Resource: https://rummagene.com/

Labelled up (713):
CENPC, EMP1, MAML2, BCAR3, NKAPL, HHIPL1, PCDH18, LMAN1, MTUS1, PLEKHB1, SEPTIN4, PSAT1, ARHGAP42, FZD5, STK17B, FSTL1, GAB4, TMED5, ZNG1E, KIF20B, CENPE, ZNF22, ADA, ZDHHC20, CHSY1,
PLS1, DOCK1, ARFIP1, NUDCD2, IRAG1, TRAF3IP2, HNMT, HSPA1A, LRAT, ACSBG1, MAP4K4, NOTCH2, KBTBD4, PRDM16, ZNG1B, PDLIM4, RIN2, SH3TC2, RASSF2, SCRG1, KIF5A, MT1X, ZNF486, SLAIN1, ACBD7,
GADD45A, ANKIB1, LMNB1, TNFSF13, PTAR1, MAN2A1, GLDN, TRPS1, PAQR6, CEP112, CLDN10, IFI30, PLOD2, SLC22A4, ACSF2, SEMA3D, BMPR1B, PDE4B, SLC25A20, MARCHF3, ERMN, LPAR1, STXBP4, PDK4, CDKN2C,
CKMT2, ADAMTS4, HIPK3, TNFRSF10D, CFAP53, MAL, TMEM144, STON1-GTF2A1L, MTMR10, ZNF117, RPL21, DBI, SLC35F5, DDO, ELP4, IKZF2, ZNF654, PMP2, CCDC102A, ZNF90, DBNDD2, APLF, GPAM, IFIT2, CDH19,
FMO5, HSD17B6, SYCP2, TCAF2C, ZNF726, NIPBL, ZNF879, TMEM100, ZNF732, BARD1, RHBDL2, CGRRF1, TMEM216, TP53INP1, CRYAB, MYBPC1, NUPR1, TF, CCNT1, CCDC39, ACSS3, PELI2, SAMD4A, TANC1, ROM1,
TNIP2, ZBTB33, RDH10, LRRC1, PLP1, TNFRSF10C, NEBL, ZBTB10, RPS21, ABCB7, CLDND1, IFITM3, PLEKHO2, ITPRIP, QSER1, PBX3, LIX1L, DSC2, DTNA, SENP7, PI15, MRPS14, MTHFS, CPVL, TNFRSF10A,
PLIN2, MTERF1, BCAS1, ZFP36L2, NEDD1, ZNF664, ZNF506, HSD3B7, CNN3, SGO2, HEATR5A, NEK8, LIFR, EDIL3, EGFR, IGDCC4, DDIT4L, MOSPD2, CASP4, AKR1C1, PCGF5, GPR4, ZNF729, COL4A5, MGST1,
PLPP3, AK4, BDH2, MLKL, LIMS1, TLCD1, ADGRV1, HSPA2, NEB, PI16, VEGFA, KCTD3, ZNF718, SLC1A3, ABI3, SLC16A3, SELL, BRCA1, LRP2, SP110, FRMD5, RCC1, ZHX1, TCP11L2, GMNN,
PAQR8, ZNF267, ENTREP1, PCDH15, PGAM2, CLXN, DCHS2, MNS1, MERTK, RHOU, ARHGAP11A, GLUD2, HADHB, EDN1, ZNG1F, CBFB, GLIPR1L2, USH1C, SLC2A10, ANO6, MID1IP1, FAM199X, CDK2, BBX, ASF1A,
LSM6, BNIP2, DAAM2, ZNF383, H2AC4, ZNF107, TNFRSF10B, ZNG1C, PDE11A, FRS2, ABCA1, ARL6IP6, CFH, GLUL, PNP, GASK1B, SMN1, AQP4, AP3B1, PREX2, SDF2L1, LIX1, FRAT1, BBOX1, GRAMD2B,
ZNF483, ANKRD40, ZNF595, ARHGAP19, IZUMO4, PGM3, GFRA1, CHST6, TP53BP2, NKAIN3, NABP1, DLL1, APLN, ASB14, KIF1C, FAM171B, STOX1, FKBP5, SDS, GJB6, FCGR2A, S1PR3, HBB, SDC4, ELOVL5,
GPC5, CASP5, SOAT1, STON1, N4BP2, ZC3H12C, TTC38, ADGRL4, RAB20, TPD52L1, AQP1, REV3L, GALNT15, FGFR2, FOXO4, MFAP3L, MAPKAPK2, NAMPT, BACH1, CCNG1, ANP32B, P4HA1, SERPINB1, NANOS1, PTPRZ1,
HK2, TNFSF13B, CMTM7, CRB1, FMNL2, ANXA9, FREM2, ARHGAP5, ARSJ, RFX4, KCTD14, FSD1L, VAV3, YBX3, NHS, TAX1BP3, TEAD2, ZNRF2, DST, ZBTB12, ZNF735, STK3, ARID5A, ADAMTS9, CRISPLD1,
FMO2, MDFI, IL6ST, PTPN13, CWC22, SEPTIN10, CPM, PHKA1, NFIL3, HIPK2, SOX5, KLHL28, STON2, APOL6, PDZD8, GPR146, EFEMP1, PON2, HMGB2, PPP4R2, ACTL6A, KIAA0040, PLPP4, KAT2B, RHOBTB3,
RASGRP3, TMTC2, HSDL2, ZEB1, SERPINH1, NANP, ZNF790, RELL1, NMB, AKR1C4, HIGD1B, AK4P3, RBP1, RAB13, MOBP, KCNN3, JRKL, PIGA, RNF135, FLT1, BLZF1, FLACC1, CTSH, BMPR1A, KCNE4,
SLC16A1, CASP7, POGLUT2, GPSM2, POFUT3, FGFRL1, PHF3, LAYN, CRB2, ZNF99, GNAI3, FAM107B, FCGR3B, PYHIN1, FBXL7, P2RY14, SELENOP, ERBIN, RAB31, BGLAP, ATF1, NR2E1, TRIM56, ZNF91, WIF1,
CHDH, OSCAR, FOLH1, OSMR, TCF12, CRYBG3, IRAK4, SYTL4, RAPGEF4, CHI3L1, ELOVL7, GAB2, TCAF2, GNG12, H1-2, LIN9, PAIP2B, LGR4, LUC7L3, CHST5, MSI2, CYP7B1, ARRDC4, ITGB8, S100A13,
PPIL4, LHPP, SPATA6, PLIN3, EVI2A, TP53INP2, SLC1A2, ITPR2, RIDA, MEGF10, SMURF2, ZEB2, GADD45B, TUT7, RIGI, REL, ABCD2, SPP1, ONECUT2, PIRT, DNAJC25-GNG10, ZNF722, FCGR3A, GBGT1, NEDD4,
MEIS1, TGFB3, S100A16, PIK3CA, CHORDC1, DIO2, ZNF716, ACOX2, SPART, TRMT13, NUDT13, VCAN, ATAD3C, DOCK5, PAX6, PCDHGC3, VAMP3, TBC1D12, NKX6-2, GLIS3, MCM7, UCHL3, DSE, CYP11A1, PDE7B,
OSBPL11, MBP, BAZ1A, STAG2, QKI, GJA1, GOLGA4, TMEM220, FAH, RORA, PNPLA8, ABHD3, FHDC1, BAG3, ZNF679, PTPRC, FAM181B, PLEKHF2, TMEM123, AGT, SLCO1C1, KTN1, PIPOX, YAP1, ADORA2B,
SPSB2, CDCA4, LGALS3, DNAJC25, IRF1, TNFRSF1A, ASPA, NFE2L2, GLUD1, EDNRA, ETNPPL, GPR143, ZNG1A, CDC14A, SLC4A4, GCNT2, RP2, SLC39A12, HAUS6, SNX16, ALDH3B1, RBM7, CCDC152, TRIP11, PHKG1,
OLR1, GFAP, CHST3, DBX2, ST18, HTR1F, TIPARP, IFITM2, SMN2, CCDC82, LY6G5C, CA2, TMEM45A, S1PR1, CYP2J2, TLR2, SLC35D2, COPS9, ZNF490, MLC1, RANBP3L, RASSF8, GASK1A, MT2A, STK33,
PPP1R3C, CAT, ANLN, EZH2, MCM8, ALDH6A1, BEST3, CARD6, COL28A1, SLCO4A1, ANGPTL4, IL16, TCFL5, ITPKB, TAB2, SQOR, GRAMD1C, PPP1R3G, TYMS, KDM6A, MYL3, MT3, ZNF728, GAREM2, ABCA8,
HBD, ATAD3A, PITPNC1, PLSCR1, ZDHHC2, FOLH1B, CMTM5, TSPAN12, FERMT2, IL1RAP, MNDA, ZC3H8, SLCO1A2, GNG10, SNAP23, GATM, TFAM, DPY19L4, ALDH7A1, ZNF24, NUP37, C1QTNF3, TAF13, PNN, MRO,
GNA14, ARRDC3, UNC13C, APLNR, RBM15, PLIN5, NTRK2, VRK2, ZNF708, KIF5B, ITPRID2, EFNA1, NWD1, EMILIN2, TGIF1, TGFB2, ELF1, GALNT7, CREB5, GNA13, RUNX1, OPALIN, ZNF644, SLC25A48, AMOT,
RFTN2, RHOJ, EPB41L5, ZNF143, BAZ2B, PLSCR4, ALDH4A1, TGFA, TWF1, NEK7, ITPRIPL2, NKAIN4, PYGM, RND3, TEX9, ASPM, ACAA2, ZNF420, GGACT, GABRG1, OXTR, SLC14A1, TMBIM1, LYAR, MMP16,
GLI3, ZCWPW2, KATNA1, TRIM47, ZNF208, ITGAV, IL17RB, ZNF846, RPS29, MCC, PMP22, SLC11A1, SPDL1, AKR1C3, GOLIM4, AKR1C2, PLK4, PDPN, ECI2, SOX9, APOLD1, FKBP7, DPF3, CNDP1, IL33,
EZR, AEN, COL4A4, ZHX2, CDKL3, KLK6, SCD, BLOC1S5, TMEM98, TMEM176A, FGF2, SUV39H2, LRIG1, ELOVL2, MDFIC, SLC39A14, F3, ZCCHC24, EDNRB, LY6K, ZIC1, YES1, LIMK2, H2AC8, SMC5,
EFHC2, MIER3, EMX2, ADD3, PLPP2, KLHL15, ZNF326, ATAD3B, FGF1, LCA5, ADGRA3, CPNE3, ZNF880
